Disease: ALK-positive anaplastic large cell lymphoma
Species: Homo sapiens
Database: Orphanet rare diseases and associated genes
Description: A type of ALCL, a rare and aggressive peripheral T-cell non-Hodgkin lymphoma affecting lymph nodes and extranodal sites, which is characterized by the expression of a protein called anaplastic lymphoma kinase (ALK).
Identifier: ORPHA:300895
Parent terms: is a Anaplastic large cell lymphoma; is a Pediatric T-cell non-Hodgkin lymphoma

Associated genes (1):
- ALK (ALK receptor tyrosine kinase): disease-causing somatic mutation(s), PMID:12112524
